regulation of myoblast differentiation
Homo sapiens, Harmonizome dataset GO Biological Process Annotations 2023

Any process that modulates the frequency, rate or extent of myoblast differentiation. A myoblast is a mononucleate cell type that, by fusion with other myoblasts, gives rise to the myotubes that eventually develop into skeletal muscle fibers. (Gene Ontology, GO_0045661)

Link: http://amigo.geneontology.org/amigo/term/GO_0045661
Set type: biological process
Association: gene-biological process associations from curated gene annotations
Measurement: association by literature curation

Genes (55):
IGFBP3, SMARCE1, DLL1, RIPOR2, ANKRD2, ARID2, LRRC8A, SMARCA4, PHF10, BTG1, MYOD1, FLOT2, SMARCB1, SOX9, SMARCD2, HIF1AN, SMARCC2, SOX4, SOSTDC1, AKIRIN1, SMARCA2, ARID1B, TGFB1, EID2B, BMP4,
TRIP4, ACTB, BOC, SOX8, RBM24, ACTL6B, ACTL6A, SMARCC1, KAT5, MAPK14, SMARCD3, BRD7, MYF6, ZFP36L1, PBRM1, XKR8, DPF3, SMYD1, TMEM182, KLHL41, MEF2C, NOTCH1, MSTN, SMARCD1, RANBP3L,
MYF5, PLCB1, TBX3, MYOG, ARID1A
